# GOBP_POSITIVE_REGULATION_OF_MITOTIC_CELL_CYCLE

Organism: Homo sapiens
Source: MSigDB 2026.2.Hs, GO biological process

positive regulation of mitotic cell cycle

Members (117):
ADAM17, ADAMTS1, AIF1, AKT1, ANAPC11, ANAPC5, ANAPC7, ANKRD17, APP, ASNS, AURKA, BIRC5, BRD4, CCDC57, CCNB1, CCND1, CCND2, CCND3, CCNE1, CCNE2, CDC16, CDC20, CDC23, CDC25A, CDC25B,
CDC25C, CDC6, CDC7, CDK1, CDK10, CDK4, CPAP, CPSF3, CUL3, CYP1A1, DBF4B, DDR2, DDX3X, DLGAP5, DTL, DUSP3, DYNLT3, EGFR, EIF4E, EIF4EBP1, EIF4G1, ESPL1, FBXO5, FGF10, FOXA1,
HES1, HSF1, KCNA5, KLHL18, KMT2E, LGMN, LSM10, LSM11, MAD1L1, MAD2L1BP, MBLAC1, MDM2, MEIS2, MIR208A, MIR214, MIR221, MIR222, MIR29A, MIR372, MIR495, MIR515-1, MIR519D, MIR520A, MIR520H, MTBP,
NKX3-1, NSMCE2, PAFAH1B1, PHOX2B, PIM1, PKN2, PLCB1, PLK1, PPP1R10, PRAP1, PRKCA, PTENP1-AS, RAB11A, RAD51B, RAD51C, RB1, RCC2, RDX, RGCC, RPS6KB1, RPTOR, RRM1, RRM2, RRM2B, SASS6,
SKA1, SKA3, SMARCD3, SMOC2, SPHK1, STIL, STOX1, TAL1, TERT, TFDP1, TGFB1, TTL, UBE2C, UBE2E2, USP2, USP22, VPS4B

Exact source: GO:0045931
